microRNA set: negative regulation of planar cell polarity pathway involved in cardiac right atrium morphogenesis (GO:2000162)
Species: Mus musculus
Database: miEAA, GO Annotations indirect mature

microRNAs (3):
mmu-miR-183-5p, mmu-miR-19a-3p, mmu-miR-30e-5p
